Organism: Sus scrofa
Source: Gene Ontology annotations
Aspect: biological process
Evidence codes: IBA biological aspect of ancestor; IEA electronic annotation

Genes annotated directly (3):
- UVRAG (UV radiation resistance associated): involved in, IEA
- ARHGAP21 (Rho GTPase activating protein 21): involved in, IEA
- TBCCD1 (TBCC domain containing 1): involved in, IBA; IEA

GO term: maintenance of Golgi location
Any process in which the Golgi is maintained in a specific location within a cell and prevented from moving elsewhere.
Identifier: GO:0051684
Synonyms: maintenance of Golgi apparatus localization; maintenance of Golgi body localization
Parent terms: is a Golgi localization; is a maintenance of organelle location
